ENKUR (Homo sapiens): relations recorded in MSigDB transcription factor motif sets

ENKUR has its expression controlled by E4F1; MAZ; MIF; RFX1; SP1.